Organism: Rattus norvegicus
Source: Alliance of Genome Resources disease annotations
Evidence codes: IEA electronic annotation

Associated genes (1):
- Myot (myotilin): implicated via orthology, IEA based on MYOT (Hsa), Myot (Mmu)

Disease: myofibrillar myopathy 3
A myofibrillar myopathy that has material basis in heterozygous mutation in the MYOT gene on chromosome 5q31.
Identifier: DOID:0080094
Synonyms: autosomal dominant limb-girdle muscular dystrophy type 1A; autosomal dominant spheroid body myopathy; LGMD1; LGMD 1A; LGMD1A; limb-girdle muscular dystrophy due to myotilin deficiency
Parent terms: is a myofibrillar myopathy; is a autosomal dominant limb-girdle muscular dystrophy
